transposable element silencing
Homo sapiens, Harmonizome dataset GO Biological Process Annotations 2025

Link: http://amigo.geneontology.org/amigo/term/GO:0010526
Set type: biological process
Association: gene-biological process associations from curated gene annotations
Measurement: association by literature curation

Genes (27):
APOBEC3A_B, APOBEC3B, APOBEC3C, APOBEC3F, APOBEC3G, APOBEC3H, ASZ1, BTBD18, DNMT3L, MORC2, MOV10, MPHOSPH8, PIWIL2, PIWIL4, RESF1, SETDB1, SIRT6, SIRT7, SMYD5, TASOR, TEX15, TEX19, TUT4, TUT7, UBR2,
ZNF91, ZNF93
